lateral septal nucleus, dorsal part
Mus musculus, Enrichr library Allen Brain Atlas

Set type: genes expressed above or below the brain average in a brain structure
Resource: http://www.brain-map.org/

Up-regulated or higher (301):
Abca9, Sst, Chd1, Postn, Odad1, Pitpnm3, C1ORF115, Arhgap25, Phactr2, Serinc5, Ankfn1, Ano2, Dlx2, Lypd1, Shisa6, Prc1, Ing2, Col25a1, Grtp1, Crhr2, Egr4, Pnrc2, Efna4, Dlx6, Pla2g4f,
Nalcn, Mob3b, Ptpdc1, Chmp1b, Tprkb, Ttll8, Eml3, Cotl1, C2ORF61, Cacna2d2, Unc5cl, Bhlhb9, Hunk, Tspan15, Prkcd, Sowaha, Chst10, Tmem131l, Homer2, Slc8a1, Rerg, Mzf1, Nab1, Grm1, Tpd52l1,
Alpl, Clic4, Tsku, MGC50722, Myo5b, Cemip2, Cox18, Il18rap, Fgfbp1, Ephx2, Dlg3, Reg4, Rgs2, Stag2, Ptger3, Necab2, C11ORF96, Pde9a, Man1a, Slc10a2, Morc1, Gprc5a, Naaa, Dgkb, Trem2,
Eomes, Nhs, Cdh8, Mfap3, Cxcl14, Adam12, Tpo, Cd300e, B2m, Efs, Id4, CLEC18B, C20ORF96, Rrm2, Tspan33, Zfp521, Dgkg, 4933427D14Rik, Chn2, Tgfb2, Trhde, Unc79, Mapk15, Prdm16, Kcng3,
Spns2, Tnfsf15, Kcnip2, Ppp1r42, Prkg2, Bok, Arpc5, Folr1, Lrrfip1, Met, Tm4sf20, Eeig1, Gabpa, Ptpn11, Alcam, Atp2b4, Rev3l, Pag1, Cacng5, Map3k1, Pcdhgb4, Trpc4, Adgre5, Spg21, Hey1,
Pnoc, Col15a1, Steap1, Fbxl13, Nmral1, C2ORF40, S1pr1, Clec5a, Wnt16, Pim3, Slc37a1, Sulf2, Cfh, ZNF595, Adra2a, Sostdc1, Gnai1, Ripor2, Ghr, Thrb, Grk5, Diaph1, Rab23, Slc35f1, Acaa2,
Wfdc2, Fem1c, Fam3b, Enc1, Dbi, Palmd, Rab8b, Gpr6, Glp1r, Pex7, Lpar6, C1ORF192, Nmrk2, Mc3r, Idh2, Slc12a1, Emx2, Matn2, Uts2, Sntg1, Bmp2k, Polk, Pbxip1, Cxcl5, C1qtnf3,
Ebf3, Pltp, Ccdc157, Ssh1, Srebf1, Trpm3, Carf, Tcf12, Vwa3a, Ecel1, P2rx1, Dnaaf4, Reg3a, Lrrc36, Cib1, Fut7, ZNF205, Adcy5, Ctss, Aqp8, Eno4, Sp8, Gnal, Slc32a1, Cdh11,
Cd9, Sema5a, Ntf3, Ezr, Cpne8, Apold1, Ralyl, Cacng8, Mesp1, Vwde, Cdhr4, Tbk1, Ccnd2, Gpr88, Whrn, Ano1, Cfap100, Dock10, Nxn, Grid2ip, Magel2, Sox2, Fgf3, C1ORF106, Col23a1,
Glt6d1, Mitf, Cuzd1, Mycbpap, Trim40, Trp53, Tyro3, Uhrf2, Saxo4, Rgs20, Styxl2, Ar, Lratd1, Musk, Parp4, Rhpn1, Thbs4, KIAA1804, Vax1, Mfrp, Gprin3, Ttc21a, Prlr, Hc, Ivns1abp,
Csnk1g1, Xpr1, Dock4, Ak7, Zdhhc7, Nsun7, Smurf2, Ppm1e, Gabrg3, Zic1, Ptchd1, C11ORF85, Nxph2, Col9a3, F5, Spata18, Galnt13, Zic5, Kctd12, Cxcr4, Cacna1e, Cyld, Aspm, Iqcg, Dnali1,
Ncapg, Gdpd2, Mov10l1, Syt6, Rarres2, ADH1C, Lats2, Prkca, Scarf1, Chst2, Eci1, Pgap1, Dynlrb2, KIAA1211L, Nudt22, Lmnb1, Foxj1, Myo10, Fzd4, Syt14, Gldc, Plekha7, Ccdc78, Ltk, Ptn,
Zic2

Down-regulated or lower (300):
Aaas, Aars1, Abcc10, Abcf1, Acap1, Adgrg2, Adpgk, Adss1, Agap1, Akap10, Alkbh2, Alkbh6, Anapc1, Ankrd49, Ankrd9, Aoah, Aoc2, Ap1m1, Ap4b1, Apba1, Arhgdig, Arl4c, Arl6ip4, Armc7, Arsa,
Asb13, Atmin, Atp5mf, Atpaf1, Atpaf2, Bend5, Bend6, Bfar, C14ORF37, C1ORF116, C1ORF233, C3ORF38, Cacna1c, Camta1, Cavin2, Cbr1, Ccdc102a, Ccdc127, Ccdc136, Ccdc22, Ccdc8, Ccdc82, Cckar, Ccl19, Cct8,
Cdk5, Chrna7, Ciao1, Ciapin1, Clasp1, Clta, Coasy, Cpn2, Crybb1, Csk, Csnk1g2, Csnk2b, Csrnp1, Dcdc2a, Ddi2, Def6, Dennd4b, Denr, Depdc5, Dexi, Dgcr2, Dhcr7, Dnlz, Dqx1, Dtnbp1,
Dus1l, Echs1, Edf1, Eea1, Efhd2, Eif3f, Eno1, Epm2a, Erbb2, Ercc4, Fads3, Fam168b, Fam199x, Fam98c, Fance, Fasn, Fbxo2, Flii, Flt3, Frmpd1, Fstl3, Fzd9, Gal3st4, Gale, Gas2,
Gbf1, Gcsh, Gfi1b, Ghsr, Glis2, Gnaz, Gng3, Gpaa1, Gpatch3, Gpld1, Gpr157, Gpr174, Gpr68, Gpr75, Gps2, Greb1, Haus8, Hax1, Hdhd2, Hgsnat, Hmox2, Iars2, Ide, Ikbkb, Irf9,
Jrk, Kash5, Kcnc2, Kcnc4, Kcnn1, KIAA0895, Kif26b, Kif7, Klc2, Klhl1, L2hgdh, Lig1, Lrrc49, Lynx1, Lypd6b, Lypla2, M6pr, Mafg, Mapk9, Marchf2, Mast1, Mastl, Mbnl3, Mettl6, Mif,
Mob2, Mrgprx2, Mrpl1, Mrpl12, Mrpl13, Mrpl20, Mrpl39, Mrpl51, Mrps12, Mrps18b, Mtf1, Myh14, Myo1c, Mypn, Naa10, Ncaph2, Ndufb3, Ndufb8, Nfkbie, Nkain1, Nol3, Nop53, Npffr2, Nsun5, Nudt9,
Numa1, Obscn, Optn, Pam16, Paqr7, Pars2, Pcdhb12, Pctp, Pdk3, Pdrg1, Pfdn2, Plk1, Pno1, Pnpo, Poglut1, Pole3, Ppip5k2, Ppp4r1, Prmt3, Prmt7, Prpf8, Prrg2, Psen2, Ptp4a2, Rab9b,
Rabgef1, Rap1gap2, Rara, Rassf5, Rbks, Rbm8a, Rfx7, Rigi, Rnaseh2a, Rnd1, Romo1, Rpl35a, Rps6ka6, Rrp12, Rsrc1, Rtn2, S1pr2, Sack1h, Samd4, Scn1b, Scn4a, Sdr39u1, Sec11c, Sele, Septin9,
Aig1, Sgpp2, Sh2d3c, Sirt3, Sirt5, Slbp, Slc35h1, Slc38a1, Slc38a7, Slc39a14, Slc7a6os, Slc9a8, Smg6, Smyd2, Snap23, Snap91, Snrnp40, Sox21, Spag1, Spire2, Spry1, Spryd4, Spz1, Srp68, Srsf11,
Stc1, Stk35, Stmn3, Stxbp1, Svip, Tas2r139, Tbc1d10b, Tbxas1, Tcerg1, Tfb1m, Timm8a1, Tmed4, Tmem134, Tmem143, Tmem147, Tmem14c, Tmem186, Tnfrsf12a, Trpc5, Tspan9, Ttc33, Ttc4, Txndc15, Ubash3b, Ube3b,
Ubfd1, Ubr4, Ubxn8, Uck2, Ulk1, Unc119, Usp32, Usp8, Utp11, Vamp1, Vapb, Vwc2, Wdr46, Wnt1, Ypel5, Ywhah, Zbp1, Zbtb24, Zfp106, Zfp512, Zfyve9, Zkscan6, ZNF358, ZNF383, Zzef1
